# ZNF555 (zinc finger protein 555)

Organism: Homo sapiens
Source: ChEA3 tissue library, adipose
Content: genes co-expressed with the factor in samples of this tissue

Co-expressed genes (300):
MCPH1, ZNF626, ZNF773, CPLANE1, MTAP, ZNF623, TOGARAM1, ZNF708, ZNF283, KDM5A, ZNF347, ZNF81, ZNF486, ZNF549, ZNF470, ZNF587, BDP1, SLC60A2, ALG11, THAP6, ZNF264, ZNF714, ZNF808, POFUT3, ERCC6L2,
GIGYF2, PUS7L, ZNF225, SRD5A1, ALMS1, PRDM5, VPS13B, ZNF611, ZNF782, USF3, ZNF790, SPG11, DLEU1, CCDC90B, AK9, KIAA0586, ZNF674, ZNF780A, ZNF543, TET1, MCM9, ZNF141, ZNF675, CEP350, TYW5,
SMAD2, APLF, RP11-551L14.4, MTPAP, TTC21B, ZNF585B, ZNF780B, ZNF417, GPATCH2L, HELZ, CYP20A1, SHPRH, BTBD7, SCAI, MBD5, LRIG2, ZNF587B, CDK12, ZNF605, ZNF292, ZNF429, TSEN2, TRPM7, TOR1AIP2, DDHD1,
PHF3, DNAJC16, NF1, ZNF814, DENND2C, KIAA0825, CCDC30, SLC30A4, NPAT, NRDE2, ANKRD26, RP11-9J18.1, ZNF667, TPH2, ARSG, KCNV1, PLEKHA5, DPY19L2P2, MTRFR, TCAF2, DNM1P51, SBF2, AVL9, PCDHGA8, PPIP5K2,
QSER1, GADL1, QTRT2, FAM186A, C12orf60, MPHOSPH9, BCAS4, ZBED6, ZNF440, EFCAB5, ZNF250, ZNF737, ZNF765, HSD17B2, GLB1L3, AKR1B15, ZNF619, CHD9, TEX9, RP11-386I23.1, DOCK7, MYLK3, AC008072.1, ZNF544, RP11-646I6.3,
ZNF776, USP45, EYS, ZNF562, TUT4, ZNF236, TMED8, KIAA2012, TBC1D32, ZNF595, FBXL20, ACSM2A, MAP3K13, ATAD2B, ZMYM4, ZNF670-ZNF695, OTULIN, ZNF542P, UGT1A1, MLH3, CHP2, ASH1L, DNAI4, DMXL1, PLEKHM3,
MED13, NOTCH2NLA, ZSCAN25, IGFL4, CTD-2554C21.2, INVS, ERVW-1, PDE12, SFT2D2, PEAK1, ZNF701, ZDBF2, TRIP11, ZNF91, ZNF660, SPEF2, REV3L, EFHC1, XRCC2, AC156455.2, CCDC171, VIRMA, WHAMMP3, CLASP1, RP11-454F8.2,
MAGI2, BIRC6, SPICE1, RAD51B, OPRM1, UBE3D, ZNF713, ZNF665, FMO5, RP11-124L9.2, MIA3, CCDC122, LRRC57, FBXL2, FAM227A, TFPI, PDE6A, CAPS2, SETX, REST, NMNAT1, ZNF484, PCBD2, CCDC169, CSMD3,
NBPF9, AGO3, BAZ2B, XPNPEP3, ZNF616, HOOK3, ZNF233, ZNF451, EFCAB12, CCDC148, ANXA13, STK3, SRFBP1, GALR1, CNOT4, ZNF480, NOPCHAP1, TULP4, ZNF407, ZNF493, TCEANC2, SPINK9, ZFP82, NBEAL1, ICE1,
MPV17L, CTCFL, ZNF471, ADAM32, PCDHGB8P, CFAP251, CDC42BPA, ZNF606, AKAP9, ZNF280D, POTEC, ZBTB37, XRN1, POLK, ZNF134, BRD10, TRAF6, TEX10, ZNF772, LIN54, EFCAB6, IRGQ, DZIP3, LONP2, CHD6,
BRWD1, CLASP2, SLC25A53, ATP10B, EPPIN, TTC34, KMT2A, ZSCAN30, CEP76, RP1-274L7.4, SBNO1, CTD-2311M21.2, C4BPB, RDH16, ZFYVE26, CYB5R5, RBM12B, RP1-76C18.1, INTU, CLOCK, SLFN12L, EDRF1, DST, C9orf85, ZNF490,
FBXO15, SERPINA10, PCM1, ZC3H12C, SYDE2, XYLB, ZCCHC7, PHF20L1, SRGAP3, ZNF124, FUT2, ZKSCAN5, ACSM2B, PXYLP1, CC2D2A, ZBTB3, CYB5R4, ZNF644, UBE3A, HERC1, BRAF, SLC22A25, ZNF621, BNC2, RP11-10O17.1
